PMC11732233-mmc1.pdf-166-FOSL2_FOSL2
Homo sapiens, Harmonizome dataset Rummagene Transcription Factor Associations 2026

Study: PMC11732233
Set type: transcription factor
Association: gene-transcription factor associations from automated text-mining of biomedical literature
Measurement: association by text-mining

Genes (45):
- FAM50A (family with sequence similarity 50 member A)
- FNTA (farnesyltransferase, CAAX box, subunit alpha)
- RC3H2 (ring finger and CCCH-type domains 2)
- GPR31 (G protein-coupled receptor 31)
- GRM4 (glutamate metabotropic receptor 4)
- MIA (MIA SH3 domain containing)
- PTPRS (protein tyrosine phosphatase receptor type S)
- PQBP1 (polyglutamine binding protein 1)
- KAT5 (lysine acetyltransferase 5)
- MAP7 (microtubule associated protein 7)
- ATP8A1 (ATPase phospholipid transporting 8A1)
- GPR27 (G protein-coupled receptor 27)
- MAP3K7 (mitogen-activated protein kinase kinase kinase 7)
- ZNF652 (zinc finger protein 652)
- CHRNA5 (cholinergic receptor nicotinic alpha 5 subunit)
- NEK3 (NIMA related kinase 3)
- CCN4 (cellular communication network factor 4)
- STOM (stomatin)
- ZFYVE16 (zinc finger FYVE-type containing 16)
- MKLN1 (muskelin 1)
- CYLC1 (cylicin 1)
- CBFB (core-binding factor subunit beta)
- COX5A (cytochrome c oxidase subunit 5A)
- SCARB1 (scavenger receptor class B member 1)
- FZD5 (frizzled class receptor 5)
- GDPD2 (glycerophosphodiester phosphodiesterase domain containing 2)
- MYOZ3 (myozenin 3)
- HFE (homeostatic iron regulator)
- PSKH1 (protein serine kinase H1)
- GLRA1 (glycine receptor alpha 1)
- ZNF536 (zinc finger protein 536)
- ABHD6 (abhydrolase domain containing 6, acylglycerol lipase)
- PABPC1 (poly(A) binding protein cytoplasmic 1)
- RFC3 (replication factor C subunit 3)
- QTMAN (queuosine-tRNA mannosyltransferase)
- PDGFRB (platelet derived growth factor receptor beta)
- SRSF7 (serine and arginine rich splicing factor 7)
- FZD6 (frizzled class receptor 6)
- MLLT10 (MLLT10 histone lysine methyltransferase DOT1L cofactor)
- S1PR2 (sphingosine-1-phosphate receptor 2)
- DDX3Y (DEAD-box helicase 3 Y-linked)
- ATP5MG (ATP synthase membrane subunit g)
- GTPBP4 (GTP binding protein 4)
- ALDH1B1 (aldehyde dehydrogenase 1 family member B1)
- ICOS (inducible T cell costimulator)
